Organism: Homo sapiens
Source: Human Phenotype Ontology gene annotations

Genes with this phenotype in their diseases (7):
- ALDOB (aldolase, fructose-bisphosphate B): Hereditary fructose intolerance (ORPHA:469, occasional)
- HNF1A (HNF1 homeobox A): Hyperinsulinism due to HNF1A deficiency (ORPHA:324575, frequent)
- MEN1 (menin 1): Insulinoma (ORPHA:97279, frequent)
- GLUD1 (glutamate dehydrogenase 1): Hyperinsulinism-hyperammonemia syndrome (ORPHA:35878, very frequent)
- UCP2 (uncoupling protein 2): Hyperinsulinism due to UCP2 deficiency (ORPHA:276556, very frequent)
- YY1 (YY1 transcription factor): Insulinoma (ORPHA:97279, frequent)
- PCSK1 (proprotein convertase subtilisin/kexin type 1): obesity due to prohormone convertase I deficiency (OMIM:600955)

Phenotype: Reactive hypoglycemia
Hypoglycermia following a meal (or more generally, after intake of glucose).
Identifier: HP:0012051
Synonyms: Low blood sugar after a meal; Postprandial hypoglycemia
Parent terms: is a Hypoglycemia
